phosphatidylserine lysophospholipase A1 activity
Mus musculus, Gene Ontology annotations

Catalysis of the reaction: a 1-acyl-sn-glycero-3-phospho-L-serine + H2O = sn-glycero-3-phospho-L-serine + a fatty acid + H+.

Identifier: GO:0120560
Synonyms: phosphatidylserine lysophospholipase A1-type activity
Parent terms: is a lysophospholipase A1 activity
Aspect: molecular function
Evidence codes: IBA biological aspect of ancestor; IDA direct assay; IEA electronic annotation; IMP mutant phenotype; ISO sequence orthology; ISS sequence or structural similarity

Genes annotated directly (6):
- Abhd12 (abhydrolase domain containing 12): enables, IMP PMID:25580854; IDA PMID:30237167; IDA PMID:40138185; IBA; 2 more
- Abhd12b (abhydrolase domain containing 12B): enables, IBA
- Lipc (lipase C, hepatic type): enables, IEA
- Lypla2 (lysophospholipase 2): enables, IEA
- Pla1a (phospholipase A1 member A): enables, ISS; ISO; IEA
- Pnpla7 (patatin-like phospholipase domain containing 7): enables, IEA
